Gene set: PMC5629025-elife-27159-fig1-data1.xlsx-Direct AR Target genes-Common Genes AR
Species: Homo sapiens
Database: Enrichr library Rummagene transcription factors
Study: PMC5629025
Set type: gene sets mined from supplementary tables of open-access papers
Resource: https://rummagene.com/

Genes (247):
FOLH1B, NIPA2, TEX2, MTERF4, FAM174B, WIPI1, ERN1, UGT2B7, EFCAB12, EPN2, HOMER2, LPAR3, AK5, NEDD4L, ALPK3, SPRYD7, ABHD2, CCDC136, SCAP, PMEPA1, FKBP5, HERC3, UGT2B10, ELK4, BCAP29,
SHROOM3, ABCC4, TMEM100, PPP1R15B, PARVA, KIF5C, KCTD3, ODC1, TBX15, GLRX2, TBC1D4, PHLDB2, CORO2A, MICAL1, TMCC3, RFX6, RBM45, ADAM7, MBOAT2, TNFAIP3, MYBPC1, JAG1, KLHL29, DUOX1, KLK1,
TMEM65, PLCH1, PLD1, ZNF652, ENTREP1, UGT2B11, LAMA1, ELOVL7, PTGER4, CDC42EP3, IL6R, FZD8, RHOU, CSGALNACT1, TRIM36, ITGAV, SSR3, GREB1, LIMCH1, PIAS1, EDEM3, PEA15, C8orf44-SGK3, UGT2B15, MPZL1,
ST6GALNAC1, SLC38A4, ADD3, SWT1, RETREG1, AFF3, RASSF8, YPEL2, RAB4A, UGT2B28, SLC43A1, NAT1, SLC35F2, LDLRAD3, ZNF518B, PAG1, ANGPT2, ATP1A1, ORC5, GLI3, FNBP1L, CDK6, KDM7A, KCNN2, PIK3AP1,
ZBTB7C, HS3ST4, PPFIBP2, CUX2, CNDP2, ZNF385B, CTNNA2, RASSF3, SMOX, DLX1, UGT2B17, AGR2, MLPH, FGD4, CCDC141, TRPM8, TNFRSF10C, ERRFI1, RHOBTB3, CENPN, CHRNA2, PSMD8, ADAM9, ASRGL1, TPD52,
ABCA1, DNM1L, AKAP12, RIN2, PHF8, SLC41A1, TBC1D1, GCLC, MAP2K6, SLC30A7, DHCR24, ARAP2, CAP2, KLF15, NNMT, HEBP2, BCHE, SMS, HES6, MMAA, HIPK2, MOGAT2, NAT2, THRAP3, FADS1,
FAM135B, CARTPT, FYRD1, LACTB2, CAMKK2, MAPK6, UGT2B4, NDRG1, TNFAIP8, TNFRSF10B, SLC38A1, SGK3, ABCC1, MAP9, POLR2M, PRKCH, GALNT3, GADD45G, DDC, KDM4B, DNAJB9, NAV3, IGF1R, SNX25, MYOF,
MAP3K20, DOCK4, TSKU, FBXO31, UGT8, STARD13, PPM1K, AKAP1, TOX3, MTOR, TNFAIP2, MAP7D1, FRK, HK1, TNFRSF10A, MTMR9, NFKBIA, CTTNBP2, TNS1, SYNJ1, IQGAP2, TSPAN8, WWC1, PGC, PLPP1,
ATAD2, PYGB, BEND4, TLE1, TBC1D8, SPATA13, OTULINL, ADPRM, LONRF1, PACS1, L3MBTL3, CNKSR2, ARHGAP26, ELAPOR2, RAB3B, PLPP6, TSPYL2, TG, FOLH1, NT5DC3, SI, SPSB1, SASH1, ELL2, STXBP6,
GOLIM4, SLC25A33, MERTK, GOLGA4, MON1B, SPDEF, KCNMA1, DOCK8, PLA2G5, FASN, STK39, TNFRSF10D, FRYL, MKLN1, FAM110B, CAPZB, HMGXB3, TUT7, CACHD1, NKX3-1, MYLK, TMPRSS2
